Disease: brain infarction
Species: Homo sapiens
Database: Alliance of Genome Resources disease annotations
Description: A cerebrovascular disease that is characterized by tissue necrosis located in the brain, resulting from inadequate blood flow through the brain.
Identifier: DOID:3454
Synonyms: anterior cerebral circulation infarction; Anterior Circulation Brain Infarction; brain infarctions; Brain Venous Infarction; brain venous infarctions; posterior circulation brain infarction
Parent terms: is a stroke; is a brain ischemia; is a cerebrovascular disease
Child terms with annotated genes: cerebral infarction (222)
Evidence codes: IAGP association of genotype and phenotype; IDA direct assay; IEA electronic annotation; IEP expression pattern

Associated genes (52):
- ADIPOQ (adiponectin, C1Q and collagen domain containing): implicated via orthology, IEA based on Adipoq (Rno)
- CXCL10 (C-X-C motif chemokine ligand 10): marker via orthology, IEA based on Cxcl10 (Rno)
- HMGB1 (high mobility group box 1): implicated via orthology, IEA based on Hmgb1 (Rno)
- CORT (cortistatin): marker via orthology, IEA based on Cort (Rno)
- HGF (hepatocyte growth factor): implicated via orthology, IEA based on Hgf (Rno)
- MDK (midkine): implicated via orthology, IEA based on Mdk (Rno)
- PRCP (prolylcarboxypeptidase): marker via orthology, IEA based on Prcp (Rno)
- AIF1 (allograft inflammatory factor 1): marker via orthology, IEA based on Aif1 (Rno) | marker, IEP PMID:10683518
- ARRB2 (arrestin beta 2): marker via orthology, IEA based on Arrb2 (Rno)
- TBXAS1 (thromboxane A synthase 1): implicated via orthology, IEA based on Tbxas1 (Rno)
- CD8A (CD8 subunit alpha): marker via orthology, IEA based on Cd8a (Rno)
- CACNA2D1 (calcium voltage-gated channel auxiliary subunit alpha2delta 1): marker via orthology, IEA based on Cacna2d1 (Rno)
- ADNP (activity dependent neuroprotector homeobox): implicated via orthology, IEA based on Adnp (Rno)
- GZMB (granzyme B): marker via orthology, IEA based on Gzmb (Rno)
- NES (nestin): marker via orthology, IEA based on Nes (Rno)
- TNF (tumor necrosis factor): marker via orthology, IEA based on Tnf (Rno)
- MSI1 (musashi RNA binding protein 1): marker via orthology, IEA based on Msi1 (Rno)
- PBX1 (PBX homeobox 1): marker via orthology, IEA based on Pbx1 (Rno)
- TPCN2 (two pore segment channel 2): marker via orthology, IEA based on Tpcn2 (Rno)
- IL2 (interleukin 2): marker via orthology, IEA based on Il2 (Rno)
- RBFOX3 (RNA binding fox-1 homolog 3): marker via orthology, IEA based on Rbfox3 (Rno)
- PPP1R1B (protein phosphatase 1 regulatory inhibitor subunit 1B): marker via orthology, IEA based on Ppp1r1b (Rno)
- HLA-DQA1 (major histocompatibility complex, class II, DQ alpha 1): implicated, IAGP PMID:11798899
- HTR2B (5-hydroxytryptamine receptor 2B): marker via orthology, IEA based on Htr2b (Rno)
- IGF2 (insulin like growth factor 2): marker via orthology, IEA based on Igf2 (Rno)
- ADK (adenosine kinase): implicated via orthology, IEA based on Adk (Rno)
- MMP9 (matrix metallopeptidase 9): marker, IEP PMID:16599837
- IL1B (interleukin 1 beta): marker via orthology, IEA based on Il1b (Rno)
- ATP2B2 (ATPase plasma membrane Ca2+ transporting 2): marker via orthology, IEA based on Atp2b2 (Rno)
- PARG (poly(ADP-ribose) glycohydrolase): implicated via orthology, IEA based on Parg (Rno)
- HNMT (histamine N-methyltransferase): implicated via orthology, IEA based on Hnmt (Rno)
- CYP2R1 (cytochrome P450 family 2 subfamily R member 1): implicated, IAGP PMID:36762557
- ICAM1 (intercellular adhesion molecule 1): marker, IEP PMID:18692933
- ADM (adrenomedullin): implicated, IDA PMID:21695352
- MEIS2 (Meis homeobox 2): marker via orthology, IEA based on Meis2 (Rno)
- MIR223 (microRNA 223): marker via orthology, IEA based on Mir223 (Rno)
- CALCRL (calcitonin receptor like receptor): marker via orthology, IEA based on Calcrl (Rno)
- ALOX5AP (arachidonate 5-lipoxygenase activating protein): implicated, IAGP PMID:18506375
- CTSB (cathepsin B): marker via orthology, IEA based on Ctsb (Rno)
- GPNMB (glycoprotein nmb): marker via orthology, IEA based on Gpnmb (Rno)
- MMP8 (matrix metallopeptidase 8): marker via orthology, IEA based on Mmp8 (Rno)
- KCNK6 (potassium two pore domain channel subfamily K member 6): marker via orthology, IEA based on Kcnk6 (Rno)
- ALDH2 (aldehyde dehydrogenase 2 family member): implicated, IAGP PMID:17388993
- BECN1 (beclin 1): marker via orthology, IEA based on Becn1 (Rno)
- IL15 (interleukin 15): marker, IEP PMID:16109314
- CYP11B1 (cytochrome P450 family 11 subfamily B member 1): marker via orthology, IEA based on Cyp11b1 (Rno)
- DCX (doublecortin): marker via orthology, IEA based on Dcx (Rno)
- SCN7A (sodium voltage-gated channel alpha subunit 7): marker via orthology, IEA based on Scn7a (Rno)
- HIF1A (hypoxia inducible factor 1 subunit alpha): implicated via orthology, IEA based on Hif1a (Rno)
- CFH (complement factor H): implicated, IDA PMID:21695352
- MMP14 (matrix metallopeptidase 14): marker via orthology, IEA based on Mmp14 (Rno)
- MGP (matrix Gla protein): marker via orthology, IEA based on Mgp (Rno)

Further genes annotated to more specific terms (209):
A2M, ABCC8, ACE, ACE2, ADORA1, AGER, AGT, AGXT2, AIFM1, AK1, ALB, ANG, ANXA1, AP2B1, APAF1, APOA5, APOB, APOE, APP, AQP4, ARC, BAD, BAX, BCAN, BCL2,
BDNF, BHMT, BNIP3, BNIP3L, BRINP3, C1QTNF6, C3, CALCA, CAMK2A, CARTPT, CASP3, CASP6, CASP9, CBS, CD86, CLDN5, CREB1, CRH, CRP, CRTC1, CSF3, CXCR3, CYP2E1, DICER1, DNMT3A,
DYNLL1, EGR1, EGR2, EGR4, EIF2S1, ELANE, EPCAM, EPHB2, EPHX2, EPN1, EPO, ERCC6, F12, F2, F5, F7, FADD, FGF2, FOLH1, G6PD, GAP43, GAPDH, GCH1, GDNF, GHRL,
GHSR, GLUL, GPX3, GRIN1, GRIN2A, GRIN2B, GRIN3A, GRIN3B, GRPEL1, GSK3B, GSN, H19, HAMP, HAS2, HDAC4, HDAC5, HDAC9, HLA-A, HLA-B, HLA-DRB1, HMOX1, HNF1A, HP, HPR, HSPA4,
HTRA1, HTRA2, HVCN1, IFNB1, IL13, IL18, IL1RN, IL4, IL5, IL6, IREB2, IRF4, ITGA9, ITGAM, KALRN, KCNN4, LIG3, LIPG, LPA, LTA, LTC4S, MAG, MAP2, MAP3K5, MAPK1,
MAPK3, MAPT, MIR107, MIR140, MIR145, MIR21, MIR210, MIR29B1, MIR30A, MIR383, MIR494, MT3, MTHFR, MTOR, MTR, MYRF, NAE1, NAMPT, NCAM1, NDUFA13, NFE2L2, NFKBIA, NGF, NGFR, NOD2,
NOS2, NOTCH3, NOX1, NPY, NQO1, NR1H3, NRG1, NTRK2, OGG1, PARK7, PARP1, PAWR, PDGFRA, PDGFRB, PDX1, PHACTR1, PLA2G7, PLAT, POLB, PON1, PON2, PRKCG, PROS1, PTGIS, PTPRZ1,
RBP4, RGMA, RPL28, RUNX1, S100B, SERPINE1, SERPINF1, SERPING1, SHH, SIRT1, SLC12A2, SLC1A2, SLC2A1, SLC6A1, SLC9A1, SLPI, SMO, SNAP91, SOD1, SOS1, TGFB1, TH, THBD, TLR2, TLR4,
TNFRSF11B, TNFRSF1A, TOMM40, TREM1, TYMS, UPP1, VEGFA, VIM, XRCC1
